Disease: nuclear type mitochondrial complex I deficiency 12
Species: Drosophila melanogaster
Database: Alliance of Genome Resources disease annotations
Description: A nuclear type mitochondrial complex I deficiency that has material basis in hemizygous mutation in the NDUFA1 gene on chromosome Xq24.
Identifier: DOID:0112099
Synonyms: MC1DN12
Parent terms: is a X-linked recessive disease; is a nuclear type mitochondrial complex I deficiency
Evidence codes: IEA electronic annotation

Associated genes (1):
- ND-MWFE (NADH dehydrogenase (ubiquinone) MWFE subunit): implicated via orthology, IEA based on NDUFA1 (Hsa)
